Organism: Xenopus laevis
Source: Gene Ontology annotations
Aspect: molecular function
Evidence codes: IEA electronic annotation

Genes annotated directly (1):
- pnpla4.L (patatin like phospholipase domain containing 4 L homeolog): enables, IEA

GO term: retinyl-palmitate esterase activity
Catalysis of the reaction: retinyl palmitate + H2O = retinol + palmitate + H+.
Identifier: GO:0050253
Parent terms: is a carboxylic ester hydrolase activity
